# TGFbeta2-AS1

Organism: Homo sapiens
Source: LncTarD

Positively regulated targets (1):
- TGFB2 (transforming growth factor beta 2): Glaucoma, ECM deposition(+);TGF-beta signaling pathway(+); PMID 32423825
